Relations of Homo sapiens CD36 in MSigDB transcription factor motif sets, through Pathway Commons

CD36 has its expression controlled by AR; ATP12A; FOXJ1; FOXO4; GFI1; LEF1; LHX3; MEF2A; NR3C1 [PMID 35589016]; PGR; POU2F1; PPARA [PMID 16380219, 17458857]; PRRX2; SOX9; SPI1; SRY; TEAD1; VSX1.